# protein quality control for misfolded or incompletely synthesized proteins

Organism: Caenorhabditis elegans
Source: Gene Ontology annotations
Aspect: biological process
Evidence codes: IBA biological aspect of ancestor; IEA electronic annotation

The chemical reactions and pathways resulting in the breakdown of misfolded or attenuated proteins.

Genes annotated directly (5):
- atx-3 (Ataxin-3 homolog): involved in, IBA
- C13F10.5 (SAYSvFN domain-containing protein): involved in, IBA
- clpp-1 (ATP-dependent Clp protease proteolytic subunit 1, mitochondrial): involved in, IBA
- lonp-1 (Lon protease homolog, mitochondrial): involved in, IEA; IBA
- lonp-2 (Lon protease homolog 2, peroxisomal): involved in, IEA

Further genes annotated to more specific terms (1):
ubr-4

Identifier: GO:0006515
Synonyms: degradation of misfolded or incompletely synthesized proteins; misfolded or incompletely synthesized protein breakdown; misfolded or incompletely synthesized protein catabolic process; misfolded or incompletely synthesized protein catabolism; misfolded or incompletely synthesized protein degradation; protein quality control (PQC)
Parent terms: is a protein catabolic process
Child terms with annotated genes: cytoplasm protein quality control (1)
